foregut duodenum
Mus musculus, Alliance of Genome Resources curated wild-type expression

Identifier: EMAPA:17178
Parent terms: part of foregut; part of duodenum
Child terms with annotated genes: duodenum rostral part (13)
Aspect: anatomical structure

Genes expressed here (19):
- Ets2 (Ets proto-oncogene 2, transcription factor): (TS22, RNA in situ) PMID:12466854
- Wnt5a (WNT family member 5A): (TS20, RNA in situ) PMID:11429295; (TS22, RNA in situ) PMID:11429295
- Nkx6-3 (NK6 homeobox 3): (TS20, RNA in situ) PMID:16326147
- Arf4 (ARF GTPase 4): (TS23, RNA in situ) PMID:21267068
- Onecut2 (one cut domain, family member 2): (TS20, RNA in situ) PMID:12971999
- Kit (Kit proto-oncogene receptor tyrosine kinase): (TS22, immunohistochemistry) PMID:20142273
- Atp1b1 (ATPase, Na+/K+ transporting, beta 1 polypeptide): (TS23, RNA in situ) PMID:21267068
- Atp5po (ATP synthase peripheral stalk subunit OSCP): (TS22, RNA in situ) PMID:12466854
- Pitx2 (paired-like homeodomain transcription factor 2): (TS20, RNA in situ) PMID:11493526
- Sfi1 (Sfi1 homolog, spindle assembly associated (yeast)): (TS23, RNA in situ) PMID:21267068
- Gpx7 (glutathione peroxidase 7): (TS23, RNA in situ) PMID:21267068
- Clic6 (chloride intracellular channel 6): (TS22, RNA in situ) PMID:12466854
- Cldn8 (claudin 8): (TS22, RNA in situ) PMID:12466854
- Scube3 (signal peptide, CUB domain, EGF-like 3): (TS19, RNA in situ) PMID:17258941
- Tph1 (tryptophan hydroxylase 1): (TS23, RNA in situ) PMID:17182745
- Cdx1 (caudal type homeobox 1): (TS22, immunohistochemistry) PMID:11040183
- Tff3 (trefoil factor 3, intestinal): (TS22, RNA in situ) PMID:12466854
- Vil1 (villin 1): (TS22, knock-in reporter) PMID:19877272
- Cdx2 (caudal type homeobox 2): (TS22, immunohistochemistry) PMID:11040183; (TS22, RNA in situ) PMID:19877272

Further genes annotated to more specific terms (11):
- Foxa2 (forkhead box A2)
- Sema4g (sema domain, immunoglobulin domain (Ig), transmembrane domain (TM) and short cytoplasmic domain, (semaphorin) 4G)
- Rbm19 (RNA binding motif protein 19)
- Cyp26a1 (cytochrome P450, family 26, subfamily a, polypeptide 1)
- Smad3 (SMAD family member 3)
- Aldh1a2 (aldehyde dehydrogenase family 1, subfamily A2)
- Pdx1 (pancreatic and duodenal homeobox 1)
- Spry2 (sprouty RTK signaling antagonist 2)
- Appl2 (adaptor protein, phosphotyrosine interaction, PH domain and leucine zipper containing 2)
- Ntf3 (neurotrophin 3)
- Gdnf (glial cell line derived neurotrophic factor)
